Organism: Homo sapiens
Source: miEAA, MNDR precursor

microRNAs (416):
hsa-mir-544b, hsa-mir-1183, hsa-let-7c, hsa-mir-501, hsa-mir-215, hsa-mir-627, hsa-mir-411, hsa-mir-10a, hsa-mir-518e, hsa-mir-718, hsa-mir-658, hsa-mir-492, hsa-mir-197, hsa-mir-519b, hsa-mir-449a, hsa-mir-629, hsa-mir-132, hsa-mir-378g, hsa-mir-922, hsa-mir-10b, hsa-mir-30a, hsa-mir-1258, hsa-mir-552, hsa-mir-154, hsa-mir-1323,
hsa-mir-488, hsa-mir-769, hsa-mir-376c, hsa-mir-28, hsa-mir-2861, hsa-mir-3148, hsa-mir-4257, hsa-mir-1236, hsa-mir-217, hsa-mir-551a, hsa-mir-331, hsa-mir-32, hsa-mir-632, hsa-mir-545, hsa-mir-150, hsa-mir-222, hsa-mir-502, hsa-mir-107, hsa-mir-301a, hsa-mir-378h, hsa-mir-1207, hsa-mir-22, hsa-mir-130b, hsa-mir-221, hsa-mir-499a,
hsa-mir-122, hsa-mir-646, hsa-mir-30d, hsa-mir-23b, hsa-mir-582, hsa-mir-598, hsa-mir-708, hsa-mir-195, hsa-mir-145, hsa-mir-637, hsa-mir-668, hsa-mir-542, hsa-mir-143, hsa-mir-187, hsa-mir-523, hsa-mir-505, hsa-mir-603, hsa-mir-196b, hsa-mir-193b, hsa-mir-423, hsa-mir-29c, hsa-mir-452, hsa-mir-577, hsa-mir-489, hsa-mir-365b,
hsa-mir-633, hsa-mir-147a, hsa-mir-526b, hsa-mir-382, hsa-mir-134, hsa-mir-519d, hsa-mir-422a, hsa-mir-569, hsa-mir-1290, hsa-mir-451b, hsa-mir-567, hsa-mir-760, hsa-mir-125a, hsa-mir-640, hsa-mir-758, hsa-mir-584, hsa-mir-184, hsa-mir-146b, hsa-mir-126, hsa-mir-372, hsa-mir-591, hsa-mir-1299, hsa-mir-935, hsa-mir-181c, hsa-mir-328,
hsa-mir-191, hsa-mir-660, hsa-mir-302e, hsa-let-7e, hsa-mir-34a, hsa-mir-193a, hsa-mir-601, hsa-mir-641, hsa-mir-495, hsa-mir-1275, hsa-mir-636, hsa-mir-654, hsa-mir-200a, hsa-mir-517a, hsa-mir-373, hsa-mir-17, hsa-mir-127, hsa-mir-302b, hsa-mir-497, hsa-mir-663a, hsa-mir-325, hsa-mir-652, hsa-mir-520g, hsa-mir-648, hsa-mir-1246,
hsa-mir-216a, hsa-mir-491, hsa-mir-299, hsa-mir-205, hsa-mir-19a, hsa-mir-183, hsa-mir-520f, hsa-mir-1266, hsa-mir-300, hsa-mir-615, hsa-mir-147b, hsa-mir-326, hsa-mir-302c, hsa-mir-378a, hsa-mir-493, hsa-mir-510, hsa-mir-642b, hsa-mir-1293, hsa-mir-302d, hsa-mir-561, hsa-mir-1305, hsa-mir-130a, hsa-mir-498, hsa-mir-449c, hsa-mir-384,
hsa-mir-518b, hsa-mir-1471, hsa-mir-572, hsa-mir-1297, hsa-mir-27a, hsa-mir-20a, hsa-mir-612, hsa-mir-142, hsa-mir-424, hsa-mir-378f, hsa-mir-15a, hsa-mir-302f, hsa-mir-506, hsa-mir-1245b, hsa-mir-520e, hsa-mir-216b, hsa-mir-136, hsa-mir-451a, hsa-mir-450b, hsa-mir-200c, hsa-mir-362, hsa-mir-421, hsa-mir-487b, hsa-mir-323a, hsa-mir-99a,
hsa-mir-106b, hsa-mir-1827, hsa-mir-338, hsa-mir-34b, hsa-mir-375, hsa-mir-766, hsa-mir-1286, hsa-mir-621, hsa-mir-1915, hsa-mir-1202, hsa-mir-557, hsa-mir-374a, hsa-mir-711, hsa-mir-198, hsa-mir-16-1, hsa-mir-3163, hsa-mir-518c, hsa-mir-519e, hsa-mir-149, hsa-mir-378e, hsa-mir-628, hsa-mir-342, hsa-mir-223, hsa-mir-1247, hsa-mir-885,
hsa-mir-92b, hsa-mir-182, hsa-mir-1260a, hsa-mir-133b, hsa-mir-29a, hsa-mir-152, hsa-mir-208b, hsa-mir-96, hsa-mir-583, hsa-let-7d, hsa-mir-378b, hsa-mir-485, hsa-mir-1322, hsa-mir-25, hsa-mir-874, hsa-mir-527, hsa-mir-1287, hsa-mir-337, hsa-mir-675, hsa-mir-1296, hsa-mir-1245a, hsa-mir-944, hsa-mir-511, hsa-mir-381, hsa-mir-590,
hsa-let-7g, hsa-mir-2355, hsa-mir-30b, hsa-mir-137, hsa-mir-1469, hsa-mir-1909, hsa-mir-15b, hsa-mir-199b, hsa-mir-592, hsa-let-7b, hsa-mir-148a, hsa-mir-31, hsa-mir-532, hsa-mir-454, hsa-mir-146a, hsa-mir-99b, hsa-mir-662, hsa-mir-625, hsa-mir-2110, hsa-mir-519c, hsa-mir-186, hsa-mir-602, hsa-mir-224, hsa-mir-455, hsa-mir-616,
hsa-mir-192, hsa-mir-575, hsa-mir-320e, hsa-mir-500b, hsa-mir-490, hsa-mir-1181, hsa-mir-363, hsa-mir-323b, hsa-mir-593, hsa-mir-539, hsa-mir-371a, hsa-mir-26b, hsa-mir-617, hsa-mir-520h, hsa-mir-383, hsa-mir-345, hsa-mir-370, hsa-mir-346, hsa-mir-204, hsa-mir-570, hsa-mir-448, hsa-mir-507, hsa-mir-208a, hsa-mir-548b, hsa-mir-378c,
hsa-mir-369, hsa-mir-1249, hsa-mir-610, hsa-mir-663b, hsa-mir-214, hsa-mir-1227, hsa-mir-95, hsa-mir-155, hsa-mir-494, hsa-mir-185, hsa-mir-188, hsa-mir-1271, hsa-mir-1231, hsa-mir-211, hsa-mir-1301, hsa-mir-1234, hsa-mir-1303, hsa-mir-767, hsa-mir-410, hsa-mir-98, hsa-mir-151a, hsa-mir-520b, hsa-mir-1180, hsa-mir-181d, hsa-mir-377,
hsa-mir-3186, hsa-mir-517c, hsa-mir-202, hsa-mir-520d, hsa-let-7i, hsa-mir-600, hsa-mir-190a, hsa-mir-642a, hsa-mir-513b, hsa-mir-302a, hsa-mir-324, hsa-mir-520a, hsa-mir-449b, hsa-mir-765, hsa-mir-744, hsa-mir-3196, hsa-mir-27b, hsa-mir-106a, hsa-mir-564, hsa-mir-100, hsa-mir-330, hsa-mir-522, hsa-mir-1228, hsa-mir-938, hsa-mir-425,
hsa-mir-139, hsa-mir-650, hsa-mir-614, hsa-mir-141, hsa-mir-513c, hsa-mir-1179, hsa-mir-524, hsa-mir-4306, hsa-mir-499b, hsa-mir-298, hsa-mir-544a, hsa-mir-503, hsa-mir-1229, hsa-mir-647, hsa-mir-595, hsa-mir-638, hsa-mir-20b, hsa-mir-200b, hsa-mir-873, hsa-mir-432, hsa-mir-320a, hsa-mir-525, hsa-mir-1256, hsa-mir-611, hsa-mir-296,
hsa-mir-21, hsa-mir-619, hsa-mir-18b, hsa-mir-589, hsa-mir-361, hsa-mir-942, hsa-mir-1224, hsa-mir-3151, hsa-mir-339, hsa-mir-206, hsa-mir-504, hsa-mir-409, hsa-mir-433, hsa-mir-630, hsa-mir-3940, hsa-mir-657, hsa-mir-212, hsa-mir-622, hsa-mir-190b, hsa-mir-297, hsa-mir-374b, hsa-mir-431, hsa-mir-18a, hsa-mir-30e, hsa-mir-148b,
hsa-mir-301b, hsa-mir-376b, hsa-mir-135b, hsa-mir-596, hsa-mir-484, hsa-mir-518f, hsa-mir-367, hsa-mir-608, hsa-mir-429, hsa-mir-508, hsa-mir-93, hsa-mir-335, hsa-mir-1273c, hsa-mir-671, hsa-mir-23a, hsa-mir-655, hsa-mir-599, hsa-mir-34c, hsa-mir-365a, hsa-mir-571, hsa-mir-500a, hsa-mir-483, hsa-mir-661, hsa-mir-933, hsa-mir-210,
hsa-mir-635, hsa-mir-378i, hsa-mir-624, hsa-mir-520c, hsa-mir-379, hsa-mir-605, hsa-mir-659, hsa-mir-151b, hsa-mir-487a, hsa-mir-548c, hsa-mir-33a, hsa-mir-140, hsa-mir-574, hsa-mir-340, hsa-mir-33b, hsa-mir-144

microRNA set: Fatty liver non-alcoholic
